Compound: LEVOKETOCONAZOLE
Species: Homo sapiens
Database: DGIdb

Targets (4):
- CYP11B2 (cytochrome P450 family 11 subfamily B member 2): inhibitor; ChEMBL
- CYP11A1 (cytochrome P450 family 11 subfamily A member 1): inhibitor; ChEMBL
- CYP11B1 (cytochrome P450 family 11 subfamily B member 1): inhibitor; ChEMBL
- CYP17A1 (cytochrome P450 family 17 subfamily A member 1): inhibitor; ChEMBL, GuideToPharmacology
